alcohol metabolic process (GO:0006066)
Homo sapiens, miEAA, GO Annotations indirect mature

microRNAs (51):
hsa-miR-1-3p, hsa-miR-103a-3p, hsa-miR-107, hsa-miR-124-3p, hsa-miR-1245a, hsa-miR-1255a, hsa-miR-1255b-5p, hsa-miR-1265, hsa-miR-1286, hsa-miR-132-3p, hsa-miR-143-5p, hsa-miR-148b-3p, hsa-miR-15a-5p, hsa-miR-15b-5p, hsa-miR-16-5p, hsa-miR-181d-5p, hsa-miR-195-5p, hsa-miR-2110, hsa-miR-335-5p, hsa-miR-3605-5p, hsa-miR-3665, hsa-miR-376c-3p, hsa-miR-3944-5p, hsa-miR-424-5p, hsa-miR-4271,
hsa-miR-4464, hsa-miR-4468, hsa-miR-4638-5p, hsa-miR-4666a-5p, hsa-miR-4722-5p, hsa-miR-4725-3p, hsa-miR-4748, hsa-miR-4764-5p, hsa-miR-4765, hsa-miR-497-5p, hsa-miR-5087, hsa-miR-6077, hsa-miR-615-3p, hsa-miR-640, hsa-miR-657, hsa-miR-6780b-5p, hsa-miR-6790-3p, hsa-miR-6821-3p, hsa-miR-6838-5p, hsa-miR-6840-3p, hsa-miR-6841-5p, hsa-miR-6894-5p, hsa-miR-7-5p, hsa-miR-8068, hsa-miR-8079,
hsa-miR-873-5p
